Organism: Rattus norvegicus
Source: Rat Genome Database disease ontology annotations
Evidence codes: ISO sequence orthology

Genes annotated directly (1):
- Kars1 (lysyl-tRNA synthetase 1): ISO from OMIM; ISO from ClinVar PMID:25741868

Disease: DEAFNESS, CONGENITAL, AND ADULT-ONSET PROGRESSIVE LEUKOENCEPHALOPATHY
An autosomal recessive complex neurodegenerative disorder characterized by congenital neurosensory deafness followed by onset of neurodegenerative symptoms, including pyramidal signs and cognitive decline, in young adulthood. Brain imaging shows diffuse white matter abnormalities affecting various brain regions, consistent with a progressive leukoencephalopathy.
Identifier: DOID:9004489
Synonyms: congenital deafness and adult-onset progressive leukoencephalopathy; DEAPLE
Parent terms: is a Leukoencephalopathies; is a Deafness
